DEP
Homo sapiens, Enrichr library Pfam InterPro Domains

Set type: genes whose proteins contain a domain or belong to a family
Resource: ftp://ftp.ebi.ac.uk/pub/databases/interpro/

Genes (18):
- DEPDC1 (DEP domain containing 1)
- DEPDC1B (DEP domain containing 1B)
- DEPDC4 (DEP domain containing 4)
- DEPDC5 (DEP domain containing 5, GATOR1 subcomplex subunit)
- DEPDC7 (DEP domain containing 7)
- DEPTOR (DEP domain containing MTOR interacting protein)
- DVL2 (dishevelled segment polarity protein 2)
- DVL3 (dishevelled segment polarity protein 3)
- GPR155 (G protein-coupled receptor 155)
- IPR000591
- PIKFYVE (phosphoinositide kinase, FYVE-type zinc finger containing)
- PLEK (pleckstrin)
- PLEK2 (pleckstrin 2)
- PREX1 (phosphatidylinositol-3,4,5-trisphosphate dependent Rac exchange factor 1)
- PREX2 (phosphatidylinositol-3,4,5-trisphosphate dependent Rac exchange factor 2)
- RAPGEF4 (Rap guanine nucleotide exchange factor 4)
- RGS11 (regulator of G protein signaling 11)
- RGS9 (regulator of G protein signaling 9)
